GO term: positive regulation of cartilage development
Species: Gallus gallus
Database: Gene Ontology annotations
Description: Any process that increases the rate, frequency, or extent of cartilage development, the process whose specific outcome is the progression of the cartilage over time, from its formation to the mature structure. Cartilage is a connective tissue dominated by extracellular matrix containing collagen type II and large amounts of proteoglycan, particularly chondroitin sulfate.
Identifier: GO:0061036
Parent terms: is a positive regulation of developmental process; is a positive regulation of multicellular organismal process; is a regulation of cartilage development
Regulates: positively regulates cartilage development
Child terms with annotated genes: positive regulation of chondrocyte differentiation (11)
Aspect: biological process
Evidence codes: IEA electronic annotation; IMP mutant phenotype; ISS sequence or structural similarity; TAS traceable author statement

Genes annotated directly (3):
- BMPR1B (bone morphogenetic protein receptor type 1B): involved in, IMP PMID:8951071
- TAPT1 (transmembrane anterior posterior transformation 1): involved in, ISS
- WNT4 (Wnt family member 4): involved in, TAS PMID:16575901

Genes annotated directly: involved in, IEA (5):
- BMP10 (bone morphogenetic protein 10)
- SOX5 (SRY-box 5)
- SOX6 (SRY-box 6)
- SOX9 (SRY-box 9)
- ZBTB32 (zinc finger and BTB domain containing 32)

Further genes annotated to more specific terms (6):
- ANXA2 (annexin A2)
- EXFABP (extracellular fatty acid-binding protein)
- GDF5 (growth differentiation factor 5)
- GDF6 (growth differentiation factor 6)
- LOXL2 (lysyl oxidase like 2)
- PKDCCA (protein kinase domain containing, cytoplasmic A)
